microRNA set: super elongation complex (GO:0032783)
Species: Homo sapiens
Database: miEAA, GO Annotations indirect mature

microRNAs (174):
hsa-let-7b-5p, hsa-miR-101-3p, hsa-miR-101-5p, hsa-miR-106b-5p, hsa-miR-1227-3p, hsa-miR-1228-3p, hsa-miR-126-5p, hsa-miR-1273h-3p, hsa-miR-128-3p, hsa-miR-1324, hsa-miR-142-3p, hsa-miR-143-5p, hsa-miR-148a-5p, hsa-miR-15a-5p, hsa-miR-15b-5p, hsa-miR-16-5p, hsa-miR-17-5p, hsa-miR-181a-5p, hsa-miR-181b-5p, hsa-miR-181c-5p, hsa-miR-181d-5p, hsa-miR-185-5p, hsa-miR-18a-5p, hsa-miR-1914-5p, hsa-miR-195-5p,
hsa-miR-1976, hsa-miR-19a-3p, hsa-miR-19b-3p, hsa-miR-204-5p, hsa-miR-205-5p, hsa-miR-20a-5p, hsa-miR-20b-5p, hsa-miR-211-5p, hsa-miR-2113, hsa-miR-2115-3p, hsa-miR-22-5p, hsa-miR-26a-1-3p, hsa-miR-26a-2-3p, hsa-miR-27a-3p, hsa-miR-27b-3p, hsa-miR-302f, hsa-miR-3074-3p, hsa-miR-30a-5p, hsa-miR-30b-5p, hsa-miR-30c-5p, hsa-miR-30d-5p, hsa-miR-30e-5p, hsa-miR-31-5p, hsa-miR-3125, hsa-miR-3150b-3p,
hsa-miR-3156-5p, hsa-miR-3166, hsa-miR-3175, hsa-miR-3177-5p, hsa-miR-3180-5p, hsa-miR-329-3p, hsa-miR-335-5p, hsa-miR-33b-3p, hsa-miR-3606-3p, hsa-miR-361-5p, hsa-miR-362-3p, hsa-miR-3691-3p, hsa-miR-370-3p, hsa-miR-371a-3p, hsa-miR-371b-3p, hsa-miR-374b-5p, hsa-miR-3916, hsa-miR-3938, hsa-miR-3944-5p, hsa-miR-421, hsa-miR-425-5p, hsa-miR-4252, hsa-miR-4279, hsa-miR-4306, hsa-miR-4424,
hsa-miR-4480, hsa-miR-4511, hsa-miR-4643, hsa-miR-4644, hsa-miR-4659a-5p, hsa-miR-4659b-5p, hsa-miR-466, hsa-miR-4716-3p, hsa-miR-4720-3p, hsa-miR-4723-5p, hsa-miR-4744, hsa-miR-4755-5p, hsa-miR-4771, hsa-miR-4773, hsa-miR-4776-3p, hsa-miR-4783-5p, hsa-miR-4784, hsa-miR-4786-5p, hsa-miR-4789-3p, hsa-miR-4793-3p, hsa-miR-4795-3p, hsa-miR-4804-3p, hsa-miR-488-5p, hsa-miR-5006-3p, hsa-miR-508-5p,
hsa-miR-5093, hsa-miR-511-3p, hsa-miR-513a-3p, hsa-miR-513c-3p, hsa-miR-515-3p, hsa-miR-515-5p, hsa-miR-5193, hsa-miR-5197-5p, hsa-miR-519d-3p, hsa-miR-519d-5p, hsa-miR-519e-3p, hsa-miR-519e-5p, hsa-miR-520a-5p, hsa-miR-525-5p, hsa-miR-532-3p, hsa-miR-548aa, hsa-miR-548an, hsa-miR-548ap-3p, hsa-miR-548as-3p, hsa-miR-548at-3p, hsa-miR-548ay-3p, hsa-miR-548b-3p, hsa-miR-548c-3p, hsa-miR-548t-3p, hsa-miR-548u,
hsa-miR-5571-5p, hsa-miR-5584-3p, hsa-miR-5590-5p, hsa-miR-5684, hsa-miR-5692b, hsa-miR-5692c, hsa-miR-5695, hsa-miR-5698, hsa-miR-574-5p, hsa-miR-587, hsa-miR-603, hsa-miR-6073, hsa-miR-615-3p, hsa-miR-623, hsa-miR-627-3p, hsa-miR-642a-3p, hsa-miR-642b-3p, hsa-miR-645, hsa-miR-6502-3p, hsa-miR-6512-3p, hsa-miR-660-3p, hsa-miR-6720-5p, hsa-miR-6731-5p, hsa-miR-6758-5p, hsa-miR-6780a-3p,
hsa-miR-6790-3p, hsa-miR-6794-5p, hsa-miR-6832-3p, hsa-miR-6849-3p, hsa-miR-6856-5p, hsa-miR-6859-5p, hsa-miR-6867-5p, hsa-miR-6870-5p, hsa-miR-6881-3p, hsa-miR-6893-3p, hsa-miR-7111-3p, hsa-miR-7111-5p, hsa-miR-7161-3p, hsa-miR-7161-5p, hsa-miR-766-3p, hsa-miR-7703, hsa-miR-8085, hsa-miR-8485, hsa-miR-877-5p, hsa-miR-885-3p, hsa-miR-889-3p, hsa-miR-93-5p, hsa-miR-933, hsa-miR-936
